Gene set: Mycobacterium tuberculosis susceptibility to infection by
Species: Homo sapiens
Database: Enrichr library Rare Diseases GeneRIF Gene Lists
Set type: genes associated with a disease
Resource: https://www.ncbi.nlm.nih.gov/gene/about-generif

Genes (108):
- PPM1A (protein phosphatase, Mg2+/Mn2+ dependent 1A)
- IFNGR1 (interferon gamma receptor 1)
- IL17A (interleukin 17A)
- OCA2 (OCA2 melanosomal transmembrane protein)
- NOS2 (nitric oxide synthase 2)
- HLA-DRB4 (major histocompatibility complex, class II, DR beta 4)
- IL12RB2 (interleukin 12 receptor subunit beta 2)
- ULK1 (unc-51 like autophagy activating kinase 1)
- IL37 (interleukin 37)
- SP110 (SP110 nuclear body protein)
- SIGLEC14 (sialic acid binding Ig like lectin 14)
- CTSB (cathepsin B)
- IL6 (interleukin 6)
- LTA4H (leukotriene A4 hydrolase)
- CISH (cytokine inducible SH2 containing protein)
- GOLM1 (golgi membrane protein 1)
- IFNG (interferon gamma)
- CXCL10 (C-X-C motif chemokine ligand 10)
- MYBBP1A (MYB binding protein 1a)
- HLA-DRB1 (major histocompatibility complex, class II, DR beta 1)
- HLA-DPB1 (major histocompatibility complex, class II, DP beta 1)
- DUSP14 (dual specificity phosphatase 14)
- HLA-A (major histocompatibility complex, class I, A)
- IL10 (interleukin 10)
- CD209 (CD209 molecule)
- C3 (complement C3)
- IL24 (interleukin 24)
- NFKBIL1 (NFKB inhibitor like 1)
- MARCO (macrophage receptor with collagenous structure)
- SERPINA1 (serpin family A member 1)
- DUOX1 (dual oxidase 1)
- SOCS3 (suppressor of cytokine signaling 3)
- CCL1 (C-C motif chemokine ligand 1)
- CD14 (CD14 molecule)
- TLR7 (toll like receptor 7)
- SFRP1 (secreted frizzled related protein 1)
- P2RX7 (purinergic receptor P2X 7)
- IL1B (interleukin 1 beta)
- ASAP1 (ArfGAP with SH3 domain, ankyrin repeat and PH domain 1)
- CLEC4M (C-type lectin domain family 4 member M)
- IRF1 (interferon regulatory factor 1)
- VDR (vitamin D receptor)
- MYD88 (MYD88 innate immune signal transduction adaptor)
- IRF8 (interferon regulatory factor 8)
- TLR4 (toll like receptor 4)
- TNF (tumor necrosis factor)
- RNASE7 (ribonuclease A family member 7)
- TENT5A (terminal nucleotidyltransferase 5A)
- STAT1 (signal transducer and activator of transcription 1)
- TLR1 (toll like receptor 1)
- TOLLIP (toll interacting protein)
- CARD8 (caspase recruitment domain family member 8)
- IL18 (interleukin 18)
- TAP2 (transporter 2, ATP binding cassette subfamily B member)
- NAA35 (N-alpha-acetyltransferase 35, NatC auxiliary subunit)
- NCF1 (neutrophil cytosolic factor 1)
- SLC11A1 (solute carrier family 11 member 1)
- DUOX2 (dual oxidase 2)
- TLR8 (toll like receptor 8)
- TLR9 (toll like receptor 9)
- NOD2 (nucleotide binding oligomerization domain containing 2)
- CYBB (cytochrome b-245 beta chain)
- MMP1 (matrix metallopeptidase 1)
- HLA-DQB1 (major histocompatibility complex, class II, DQ beta 1)
- IRGM (immunity related GTPase M)
- IL12B (interleukin 12B)
- CAMP (cathelicidin antimicrobial peptide)
- IL18R1 (interleukin 18 receptor 1)
- FOXO3 (forkhead box O3)
- NCF4 (neutrophil cytosolic factor 4)
- WNT5A (Wnt family member 5A)
- FOXP3 (forkhead box P3)
- MIR29A (microRNA 29a)
- MCL1 (MCL1 apoptosis regulator, BCL2 family member)
- CCL5 (C-C motif chemokine ligand 5)
- ALOX5 (arachidonate 5-lipoxygenase)
- MR1 (major histocompatibility complex, class I-related)
- HLA-DQA1 (major histocompatibility complex, class II, DQ alpha 1)
- IL12RB1 (interleukin 12 receptor subunit beta 1)
- MIR21 (microRNA 21)
- RELA (RELA proto-oncogene, NF-kB subunit)
- PTPN22 (protein tyrosine phosphatase non-receptor type 22)
- EBI3 (Epstein-Barr virus induced 3)
- NLRP3 (NLR family pyrin domain containing 3)
- HLA-DRB5 (major histocompatibility complex, class II, DR beta 5)
- ARG1 (arginase 1)
- TIRAP (TIR domain containing adaptor protein)
- MBL1P (mannose binding lectin 1, pseudogene)
- BAG6 (BAG cochaperone 6)
- TLR2 (toll like receptor 2)
- FZD5 (frizzled class receptor 5)
- MBL2 (mannose binding lectin 2)
- PTEN (phosphatase and tensin homolog)
- FCN2 (ficolin 2)
- CCL2 (C-C motif chemokine ligand 2)
- CD36 (CD36 molecule (CD36 blood group))
- SFTPA1 (surfactant protein A1)
- TNFRSF1B (TNF receptor superfamily member 1B)
- TAP1 (transporter 1, ATP binding cassette subfamily B member)
- NCF2 (neutrophil cytosolic factor 2)
- RORC (RAR related orphan receptor C)
- IL4 (interleukin 4)
- SLC7A11 (solute carrier family 7 member 11)
- TICAM2 (TIR domain containing adaptor molecule 2)
- HLA-DRB3 (major histocompatibility complex, class II, DR beta 3)
- TLR6 (toll like receptor 6)
- CYBA (cytochrome b-245 alpha chain)
- IL26 (interleukin 26)
